Set: bone mineral density
Organism: Homo sapiens
Source: Enrichr library OMIM Expanded
Set type: genes associated with a disease
Resource: http://www.omim.org/downloads

Genes (89):
- CGA (glycoprotein hormones, alpha polypeptide)
- PIK3R1 (phosphoinositide-3-kinase regulatory subunit 1)
- CXCR2 (C-X-C motif chemokine receptor 2)
- ADRB2 (adrenoceptor beta 2)
- HMGA2 (high mobility group AT-hook 2)
- TFAP2A (transcription factor AP-2 alpha)
- CSNK2A1 (casein kinase 2 alpha 1)
- AXIN2 (axin 2)
- BMND4 (Bone mineral density variation QTL 4)
- PRKACA (protein kinase cAMP-activated catalytic subunit alpha)
- IQGAP1 (IQ motif containing GTPase activating protein 1)
- FBXO33 (F-box protein 33)
- BMND2 (Bone mineral density variation 2)
- MEN1 (menin 1)
- CDX2 (caudal type homeobox 2)
- GNAI2 (G protein subunit alpha i2)
- HNF4A (hepatocyte nuclear factor 4 alpha)
- STAT3 (signal transducer and activator of transcription 3)
- CTBP1 (C-terminal binding protein 1)
- VIPR1 (vasoactive intestinal peptide receptor 1)
- PPARA (peroxisome proliferator activated receptor alpha)
- SMAD1 (SMAD family member 1)
- TSHR (thyroid stimulating hormone receptor)
- DRD2 (dopamine receptor D2)
- ARNT (aryl hydrocarbon receptor nuclear translocator)
- CEBPA (CCAAT enhancer binding protein alpha)
- OPRD1 (opioid receptor delta 1)
- HNF1A (HNF1 homeobox A)
- PPP2CA (protein phosphatase 2 catalytic subunit alpha)
- BMND14 (Bone mineral density QTL 14)
- LHCGR (luteinizing hormone/choriogonadotropin receptor)
- CCND1 (cyclin D1)
- HSP90AA1 (heat shock protein 90 alpha family class A member 1)
- PTGIR (prostaglandin I2 receptor)
- CTNNB1 (catenin beta 1)
- PLAG1 (PLAG1 zinc finger)
- GIPC1 (GIPC PDZ domain containing family member 1)
- PTK2 (protein tyrosine kinase 2)
- GTF2B (general transcription factor IIB)
- JAK2 (Janus kinase 2)
- IGF1R (insulin like growth factor 1 receptor)
- EGFR (epidermal growth factor receptor)
- JAK1 (Janus kinase 1)
- GNAS (GNAS complex locus)
- HDAC2 (histone deacetylase 2)
- PTPN13 (protein tyrosine phosphatase non-receptor type 13)
- POU2F1 (POU class 2 homeobox 1)
- RELA (RELA proto-oncogene, NF-kB subunit)
- DRD1 (dopamine receptor D1)
- PTPRU (protein tyrosine phosphatase receptor type U)
- CREBBP (CREB binding lysine acetyltransferase)
- BMND9 (Bone mineral density QTL 9)
- BMND3 (Bone mineral density variability 3)
- CSNK2A2 (casein kinase 2 alpha 2)
- AKAP13 (A-kinase anchoring protein 13)
- CDK1 (cyclin dependent kinase 1)
- LHB (luteinizing hormone subunit beta)
- APC (APC regulator of Wnt signaling pathway)
- FUS (FUS DNA/RNA binding protein)
- CAV3 (caveolin 3)
- NR2F1 (nuclear receptor subfamily 2 group F member 1)
- CREB1 (cAMP responsive element binding protein 1)
- NHERF1 (NHERF family PDZ scaffold protein 1)
- PTPRK (protein tyrosine phosphatase receptor type K)
- TSHB (thyroid stimulating hormone subunit beta)
- BMND5 (Bone mineral density variation QTL 5)
- GNAQ (G protein subunit alpha q)
- ADCY2 (adenylate cyclase 2)
- KPNA2 (karyopherin subunit alpha 2)
- HNF1B (HNF1 homeobox B)
- BMND6 (Bone mineral density QTL 6)
- FOS (Fos proto-oncogene, AP-1 transcription factor subunit)
- NFKB1 (nuclear factor kappa B subunit 1)
- CRHR1 (corticotropin releasing hormone receptor 1)
- ADCY5 (adenylate cyclase 5)
- ADCY1 (adenylate cyclase 1)
- BMND11 (Bone mineral density QTL 11)
- NCOR2 (nuclear receptor corepressor 2)
- AHR (aryl hydrocarbon receptor)
- CAV1 (caveolin 1)
- AIP (AHR interacting HSP90 co-chaperone)
- RGS18 (regulator of G protein signaling 18)
- ADORA2A (adenosine A2a receptor)
- LRP5 (LDL receptor related protein 5)
- BUB1 (BUB1 mitotic checkpoint serine/threonine kinase)
- THRA (thyroid hormone receptor alpha)
- ARHGEF4 (Rho guanine nucleotide exchange factor 4)
- EP300 (EP300 lysine acetyltransferase)
- BMND13 (Bone mineral density QTL 13)
